# ATPase inhibitor activity

Organism: Homo sapiens
Source: miEAA, miRPathDB GO Molecular function mature

microRNAs (1):
hsa-miR-23a-3p
